Organism: Candida tropicalis MYA-3404
Source: Gene Ontology annotations
Aspect: biological process
Evidence codes: IEA electronic annotation

Genes annotated directly: acts upstream of or within, IEA (5):
RTG1, GAL10, RTG3, GAL7, GAL1

GO term: galactose catabolic process
The chemical reactions and pathways resulting in the breakdown of galactose, the aldohexose galacto-hexose.
Identifier: GO:0019388
Synonyms: galactose breakdown; galactose catabolism; galactose degradation
Parent terms: is a galactose metabolic process; is a hexose catabolic process
